# Angiogenesis

Organism: Homo sapiens
Source: Harmonizome dataset WikiPathways Pathways 2024
Set type: pathway
Association: protein-pathway associations from curated pathways
Measurement: association by literature curation

Blood vessel formation when new vessels emerge from the proliferation of pre-existing blood vessels. (Gene Ontology, GO_0001525)

Genes (24):
PLCG1 TIMP2 HIF1A CREBBP PDGFRA TEK FGF2 PTK2 PIK3CA ARNT TIMP3 NOS3 MAPK14 ANGPT1 AKT1 FGFR2 SRC FLT1 VEGFA MAPK1 KDR MMP9 SMAD1 PDGFB

Link: https://www.wikipathways.org/pathways/WP1539.html
